GO term: L-alanine biosynthetic process
Species: Drosophila melanogaster
Database: Gene Ontology annotations
Description: The chemical reactions and pathways resulting in the formation of L-alanine, the L-enantiomer of 2-aminopropanoic acid, i.e. (2S)-2-aminopropanoic acid.
Identifier: GO:0042852
Synonyms: L-alanine anabolism; L-alanine biosynthesis; L-alanine formation; L-alanine synthesis
Parent terms: is a alanine biosynthetic process; is a pyruvate family amino acid biosynthetic process
Aspect: biological process
Evidence codes: IMP mutant phenotype

Genes annotated directly (1):
- CG1640 (uncharacterized protein): involved in, IMP PMID:37932430
